Bone pain
Homo sapiens, Human Phenotype Ontology gene annotations

An unpleasant sensation characterized by physical discomfort (such as pricking, throbbing, or aching) localized to bone.

Identifier: HP:0002653
Parent terms: is a Abnormal musculoskeletal physiology; is a Pain

Genes with this phenotype in their diseases (90):
- AGXT (alanine--glyoxylate aminotransferase): primary hyperoxaluria type 1 (OMIM:259900)
- ALK (ALK receptor tyrosine kinase): Neuroblastoma (ORPHA:635, occasional)
- AP2S1 (adaptor related protein complex 2 subunit sigma 1): familial hypocalciuric hypercalcemia 3 (OMIM:600740)
- ASXL1 (ASXL transcriptional regulator 1): Aggressive systemic mastocytosis (ORPHA:98850, frequent); Systemic mastocytosis with associated hematologic neoplasm (ORPHA:98849, occasional)
- ATP7B (ATPase copper transporting beta): Wilson disease (ORPHA:905, very frequent)
- BCOR (BCL6 corepressor): Acute promyelocytic leukemia (ORPHA:520, occasional)
- CBL (Cbl proto-oncogene): Aggressive systemic mastocytosis (ORPHA:98850, frequent)
- CCND1 (cyclin D1): Multiple myeloma (ORPHA:29073, frequent)
- CDC73 (cell division cycle 73): Parathyroid carcinoma (ORPHA:143, occasional); Hyperparathyroidism-jaw tumor syndrome (ORPHA:99880, occasional)
- CLCN5 (Cl-/H+ antiporter 5): Dent disease type 1 (OMIM:300009); X-linked recessive hypophosphatemic rickets (OMIM:300554)
- CLCN7 (Cl-/H+ antiporter 7): Autosomal recessive malignant osteopetrosis (ORPHA:667, very frequent); Albers-Schönberg osteopetrosis (ORPHA:53, very frequent)
- CYP19A1 (cytochrome P450 family 19 subfamily A member 1): Aromatase deficiency (ORPHA:91, very frequent)
- CYP27B1 (cytochrome P450 family 27 subfamily B member 1): vitamin D-dependent rickets, type 1A (OMIM:264700, 1/1); Hypocalcemic vitamin D-dependent rickets (ORPHA:289157, very frequent)
- CYP2R1 (cytochrome P450 family 2 subfamily R member 1): vitamin D hydroxylation-deficient rickets, type 1B (OMIM:600081); Hypocalcemic vitamin D-dependent rickets (ORPHA:289157, very frequent)
- DKK1 (dickkopf Wnt signaling pathway inhibitor 1): Idiopathic juvenile osteoporosis (ORPHA:85193, very frequent)
- DMP1 (dentin matrix acidic phosphoprotein 1): Autosomal recessive hypophosphatemic rickets (ORPHA:289176, very frequent)
- EHHADH (enoyl-CoA hydratase and 3-hydroxyacyl CoA dehydrogenase): Primary Fanconi renotubular syndrome (ORPHA:3337, frequent)
- ELANE (elastase, neutrophil expressed): Cyclic neutropenia (ORPHA:2686, very frequent)
- ENPP1 (ectonucleotide pyrophosphatase/phosphodiesterase 1): Autosomal recessive hypophosphatemic rickets (ORPHA:289176, very frequent)
- EXT1 (exostosin glycosyltransferase 1): Trichorhinophalangeal syndrome type 2 (ORPHA:502, very frequent)
- FGF23 (fibroblast growth factor 23): Autosomal dominant hypophosphatemic rickets (ORPHA:89937, frequent); autosomal dominant hypophosphatemic rickets (OMIM:193100)
- FIP1L1 (factor interacting with PAPOLA and CPSF1): Acute promyelocytic leukemia (ORPHA:520, occasional)
- FOXE1 (forkhead box E1): Familial papillary or follicular thyroid carcinoma (ORPHA:319487, occasional)
- GATM (glycine amidinotransferase): Primary Fanconi renotubular syndrome (ORPHA:3337, frequent)
- GBA1 (glucosylceramidase beta 1): Gaucher disease type I (OMIM:230800); Gaucher disease type 3 (ORPHA:77261, frequent); Gaucher disease type 1 (ORPHA:77259, very frequent)
- GNAS (GNAS complex locus): McCune-Albright syndrome (OMIM:174800, 1/1); McCune-Albright syndrome (ORPHA:562, occasional); Progressive osseous heteroplasia (ORPHA:2762, very frequent); 1 more
- GNPTAB (N-acetylglucosamine-1-phosphate transferase subunits alpha and beta): Mucolipidosis type III alpha/beta (ORPHA:423461, frequent)
- HABP2 (hyaluronan binding protein 2): Familial papillary or follicular thyroid carcinoma (ORPHA:319487, occasional)
- HACE1 (HECT domain and ankyrin repeat containing E3 ubiquitin protein ligase 1): Neuroblastoma (ORPHA:635, occasional)
- HPGD (15-hydroxyprostaglandin dehydrogenase): Isolated nail clubbing (ORPHA:217059); Pachydermoperiostosis (ORPHA:2796, very frequent)
- IDH1 (isocitrate dehydrogenase (NADP(+)) 1): Ollier disease (ORPHA:296, frequent); Maffucci syndrome (ORPHA:163634, frequent)
- IDH2 (isocitrate dehydrogenase (NADP(+)) 2): Ollier disease (ORPHA:296, frequent); Maffucci syndrome (ORPHA:163634, frequent)
- IL1R1 (interleukin 1 receptor type 1): chronic recurrent multifocal osteomyelitis 3 (OMIM:259680, 6/6)
- IRF2BP2 (interferon regulatory factor 2 binding protein 2): Acute promyelocytic leukemia (ORPHA:520, occasional)
- KIF1B (kinesin family member 1B): neuroblastoma, susceptibility to, 1 (OMIM:256700)
- KIT (KIT proto-oncogene, receptor tyrosine kinase): Systemic mastocytosis with associated hematologic neoplasm (ORPHA:98849, occasional)
- LEMD3 (LEM domain containing 3): Isolated osteopoikilosis (ORPHA:166119, occasional)
- LIN28B (lin-28 RNA binding posttranscriptional regulator B): Neuroblastoma (ORPHA:635, occasional)
- LMO1 (LIM domain only 1): Neuroblastoma (ORPHA:635, occasional)
- LPIN2 (lipin 2): Majeed syndrome (OMIM:609628, 6/6); Majeed syndrome (ORPHA:77297, very frequent)
- MAP2K1 (mitogen-activated protein kinase kinase 1): Langerhans cell histiocytosis (ORPHA:389, very frequent)
- MINPP1 (multiple inositol-polyphosphate phosphatase 1): Familial papillary or follicular thyroid carcinoma (ORPHA:319487, occasional)
- MYCN (MYCN proto-oncogene, bHLH transcription factor): Neuroblastoma (ORPHA:635, occasional)
- NABP1 (nucleic acid binding protein 1): Acute promyelocytic leukemia (ORPHA:520, occasional)
- NDUFAF6 (NADH:ubiquinone oxidoreductase complex assembly factor 6): Primary Fanconi renotubular syndrome (ORPHA:3337, frequent)
- NOTCH2 (notch receptor 2): Hajdu-Cheney syndrome (ORPHA:955, frequent)
- NPM1 (nucleophosmin 1): Acute promyelocytic leukemia (ORPHA:520, occasional)
- NRAS (NRAS proto-oncogene, GTPase): Langerhans cell histiocytosis (ORPHA:389, very frequent)
- NUMA1 (nuclear mitotic apparatus protein 1): Acute promyelocytic leukemia (ORPHA:520, occasional)
- OSTM1 (osteoclastogenesis associated transmembrane protein 1): Autosomal recessive malignant osteopetrosis (ORPHA:667, very frequent)
- PFN1 (profilin 1): Paget disease of bone 7 (OMIM:621600, 9/15)
- PHEX (phosphate regulating endopeptidase X-linked): X-linked dominant hypophosphatemic rickets (OMIM:307800); X-linked hypophosphatemia (ORPHA:89936, frequent)
- PHOX2B (paired like homeobox 2B): Neuroblastoma (ORPHA:635, occasional)
- PML (PML nuclear body scaffold): Acute promyelocytic leukemia (ORPHA:520, occasional)
- POLE (DNA polymerase epsilon, catalytic subunit): facial dysmorphism-immunodeficiency-livedo-short stature syndrome (OMIM:615139, 3/14)
- PRKAR1A (protein kinase cAMP-dependent type I regulatory subunit alpha): Acute promyelocytic leukemia (ORPHA:520, occasional)
- PSAP (prosaposin): Gaucher disease due to saposin C deficiency (OMIM:610539, 2/2)
- PSMB8 (proteasome 20S subunit beta 8): proteasome-associated autoinflammatory syndrome 1 (OMIM:256040, 2/12)
- PTH1R (parathyroid hormone 1 receptor): Ollier disease (ORPHA:296, frequent)
- PTPN11 (protein tyrosine phosphatase non-receptor type 11): Metachondromatosis (ORPHA:2499, very frequent)
- RAD21 (RAD21 cohesin complex component): Trichorhinophalangeal syndrome type 2 (ORPHA:502, very frequent)
- RARA (retinoic acid receptor alpha): Acute promyelocytic leukemia (ORPHA:520, occasional)
- RUNX1 (RUNX family transcription factor 1): Aggressive systemic mastocytosis (ORPHA:98850, frequent)
- SCARB2 (scavenger receptor class B member 2): Gaucher disease type 1 (ORPHA:77259, very frequent)
- SERPINF2 (serpin family F member 2): Congenital alpha2-antiplasmin deficiency (ORPHA:79, occasional)
- SLC34A1 (solute carrier family 34 member 1): Fanconi renotubular syndrome 2 (OMIM:613388, 2/2); Primary Fanconi renotubular syndrome (ORPHA:3337, frequent); Hereditary hypophosphatemic rickets with hypercalciuria (ORPHA:157215, frequent)
- SLC34A3 (solute carrier family 34 member 3): hereditary hypophosphatemic rickets with hypercalciuria (OMIM:241530); Hereditary hypophosphatemic rickets with hypercalciuria (ORPHA:157215, frequent)
- SLCO2A1 (solute carrier organic anion transporter family member 2A1): Pachydermoperiostosis (ORPHA:2796, very frequent)
- SNX10 (sorting nexin 10): Autosomal recessive malignant osteopetrosis (ORPHA:667, very frequent)
- SQSTM1 (sequestosome 1): Paget disease of bone 3 (OMIM:167250)
- SRSF2 (serine and arginine rich splicing factor 2): Aggressive systemic mastocytosis (ORPHA:98850, frequent); Systemic mastocytosis with associated hematologic neoplasm (ORPHA:98849, occasional)
- STAT3 (signal transducer and activator of transcription 3): Acute promyelocytic leukemia (ORPHA:520, occasional)
- STAT5B (signal transducer and activator of transcription 5B): Acute promyelocytic leukemia (ORPHA:520, occasional)
- TBL1XR1 (TBL1X/Y related 1): Acute promyelocytic leukemia (ORPHA:520, occasional)
- TCIRG1 (T cell immune regulator 1, ATPase H+ transporting V0 subunit a3): Autosomal recessive malignant osteopetrosis (ORPHA:667, very frequent)
- TEK (TEK receptor tyrosine kinase): Blue rubber bleb nevus syndrome (ORPHA:1059, very frequent)
- TET2 (tet methylcytosine dioxygenase 2): Aggressive systemic mastocytosis (ORPHA:98850, frequent); Systemic mastocytosis with associated hematologic neoplasm (ORPHA:98849, occasional)
- TGFB1 (transforming growth factor beta 1): Camurati-Engelmann disease (ORPHA:1328, very frequent)
- TNFRSF11A (TNF receptor superfamily member 11a): familial expansile osteolysis (OMIM:174810); Paget disease of bone 2, early-onset (OMIM:602080)
- TNFRSF1A (TNF receptor superfamily member 1A): TNF receptor 1-associated periodic fever syndrome (OMIM:142680, 6/158)
- TNFSF11 (TNF superfamily member 11): Autosomal recessive malignant osteopetrosis (ORPHA:667, very frequent)
- TREM2 (triggering receptor expressed on myeloid cells 2): Nasu-Hakola disease (ORPHA:2770, very frequent)
- TRPS1 (transcriptional repressor GATA binding 1): Trichorhinophalangeal syndrome type 2 (ORPHA:502, very frequent)
- TYROBP (transmembrane immune signaling adaptor TYROBP): Nasu-Hakola disease (ORPHA:2770, very frequent)
- VCP (valosin containing protein): Spastic paraplegia-Paget disease of bone syndrome (ORPHA:329475, very frequent)
- VDR (vitamin D receptor): Hypocalcemic vitamin D-resistant rickets (ORPHA:93160, very frequent); vitamin D-dependent rickets, type 2A (OMIM:277440)
- WNT1 (Wnt family member 1): Idiopathic juvenile osteoporosis (ORPHA:85193, very frequent)
- WNT3A (Wnt family member 3A): Idiopathic juvenile osteoporosis (ORPHA:85193, very frequent)
- ZBTB16 (zinc finger and BTB domain containing 16): Acute promyelocytic leukemia (ORPHA:520, occasional)
- ZNF687 (zinc finger protein 687): Paget disease of bone 6 (OMIM:616833)
